chromosome, telomeric region
Saccharomyces cerevisiae S288C, Gene Ontology annotations

The end of a linear chromosome, required for the integrity and maintenance of the end. A chromosome telomere usually includes a region of telomerase-encoded repeats the length of which rarely exceeds 20 bp each and that permits the formation of a telomeric loop (T-loop). The telomeric repeat region is usually preceded by a sub-telomeric region that is gene-poor but rich in repetitive elements. Some telomeres only consist of the latter part (for eg. D. melanogaster telomeres).

Identifier: GO:0000781
Parent terms: is a chromosomal region
Child terms with annotated genes: chromosome, subtelomeric region (1); chromosome, telomeric repeat region (7)
Aspect: cellular component
Evidence codes: IBA biological aspect of ancestor; IDA direct assay; IEA electronic annotation; IGI genetic interaction; IMP mutant phenotype; NAS non-traceable author statement

Genes annotated directly (43):
- ASF2 (Asf2p): located in, IDA PMID:15282802
- ASR1 (ubiquitin-protein ligase ASR1): is active in, IDA PMID:40513950
- CDC13 (telomere-binding protein CDC13): located in, NAS PMID:19172739; IDA PMID:26966248; IDA PMID:9710643; IEA
- CSM4 (Csm4p): located in, IDA PMID:18585352
- DNA2 (bifunctional ATP-dependent DNA helicase/ssDNA endodeoxyribonuclease DNA2): located in, IDA PMID:12024033
- ESC1 (Esc1p): located in, IDA (adjacent to nuclear periphery) PMID:27122604
- EST3 (telomerase subunit EST3): located in, IMP PMID:9382847; IEA
- HEK2 (Hek2p): located in, IDA PMID:11739741; IEA
- HPR1 (Hpr1p): located in, IDA PMID:24084588
- KRE29 (Smc5-Smc6 complex subunit KRE29): located in, NAS PMID:27564449
- MCM5 (MCM DNA helicase complex subunit MCM5): located in, IDA PMID:19005221
- MFT1 (Mft1p): located in, IDA PMID:24084588
- MMS21 (SUMO ligase MMS21): located in, NAS PMID:27564449
- MPS2 (Mps2p): is active in, IDA PMID:32967926
- MPS3 (Mps3p): located in, IDA PMID:17495028; IEA
- MTE1 (Mte1p): located in, IDA PMID:26966248
- NDJ1 (Ndj1p): located in, IDA PMID:25897084; IDA PMID:9157883; IDA PMID:9242487; IEA
- NSE1 (Smc5-Smc6 complex subunit NSE1): located in, NAS PMID:27564449
- NSE3 (Smc5-Smc6 complex subunit NSE3): located in, NAS PMID:27564449
- NSE4 (Smc5-Smc6 complex subunit NSE4): located in, NAS PMID:27564449
- NSE5 (Smc5-Smc6 complex subunit NSE5): located in, NAS PMID:27564449
- PPH22 (phosphoprotein phosphatase 2A catalytic subunit PPH22): is active in, IMP PMID:25387524
- RAD5 (DNA helicase RAD5): located in, IDA PMID:24393774
- RAP1 (DNA-binding transcription factor RAP1): located in, IDA PMID:16956377; IDA PMID:26399229; IMP (adjacent to nuclear periphery) PMID:27122604; IDA PMID:9710643; 1 more
- RFA1 (replication factor A subunit protein RFA1): located in, IMP PMID:14702040; IEA
- RFA2 (Rfa2p): is active in, IBA | located in, IMP PMID:14702040
- RFA3 (Rfa3p): located in, IMP PMID:14702040
- RIF1 (DNA-binding protein RIF1): located in, IDA PMID:9710643; IEA
- RIF2 (Rif2p): located in, IDA PMID:9710643; IEA
- SET1 (histone methyltransferase SET1): located in, IGI with UniProtKB:Q15910 PMID:9214638
- SIR2 (NAD-dependent histone deacetylase SIR2): located in, IMP (adjacent to nuclear periphery) PMID:27122604; IDA PMID:9710643
- SIR3 (chromatin-silencing protein SIR3): located in, IDA PMID:16956377; IMP (adjacent to nuclear periphery) PMID:27122604; IDA PMID:9710643
- SIR4 (chromatin-silencing protein SIR4): located in, IMP (adjacent to nuclear periphery) PMID:27122604; IDA PMID:9710643
- SMC5 (DNA repair ATPase SMC5): located in, NAS PMID:27564449
- SMC6 (DNA repair protein SMC6): located in, NAS PMID:27564449
- SPP382 (mRNA splicing protein SPP382): located in, IDA PMID:17389648
- STN1 (Stn1p): located in, NAS PMID:19172739; IEA
- SUB2 (ATP-dependent RNA helicase SUB2): located in, IDA PMID:15942929
- TBF1 (Tbf1p): located in, IDA PMID:20513435; IEA
- TEL2 (Tel2p): located in, IDA PMID:9490802; IEA
- TEN1 (Ten1p): located in, NAS PMID:19172739; IEA
- THO2 (Tho2p): located in, IDA PMID:24084588
- YKU80 (ATP-dependent DNA helicase YKU80): located in, IMP (adjacent to nuclear periphery) PMID:27122604; IEA

Genes annotated directly: located in, IEA (79):
ADA2, ASF1, BRE1, BRE2, BUD32, CDC34, CDC53, CGI121, DEF1, DIA2, DLS1, DOT1, DOT5, DOT6, EBS1, ELG1, EST1, EST2, FUN30, FYV6, GBP2, GON7, GTR1, HAT1, HAT2,
HIF1, HRT1, HST1, HST3, HST4, IES3, IFH1, INO80, ISW2, ITC1, LGE1, MCM10, MCM3, MCM7, MEC3, MRC1, MRE11, NPT1, NUP120, NUP133, NUP145, NUP2, NUP84, ORC2, PCC1,
PNC1, POL30, RAD6, RKR1, RNA1, RRM3, RRP8, SAS2, SAS3, SAS4, SAS5, SCP160, SCS2, SDC1, SHG1, SKP1, SPP1, SPT10, SPT21, SUA5, SWD1, SWD2, SWD3, TEL1, UBP10,
XRS2, YAF9, YKU70, YPL216W

Complexes and other annotated entities (6):
- COMPASS complex: located in, IEA
- CST complex: located in, NAS PMID:19172739
- Histone acetyltransferase B: located in, IEA
- Nuclear mitotic cohesin complex: located in, IEA
- SCF-Dia2 ubiquitin ligase complex: located in, IEA
- SMC5-SMC6 SUMO ligase complex: located in, NAS PMID:27564449

Further genes annotated to more specific terms (2):
- NUP170 (Nup170p)
- RAD24 (Rad24p)
